Organism: Homo sapiens
Source: miEAA, GO Annotations indirect mature

microRNAs (45):
hsa-miR-4656, hsa-miR-4675, hsa-miR-4492, hsa-miR-6829-5p, hsa-miR-3129-5p, hsa-miR-1587, hsa-miR-222-5p, hsa-miR-30d-3p, hsa-miR-6756-5p, hsa-miR-4741, hsa-miR-4660, hsa-miR-5584-5p, hsa-miR-1306-5p, hsa-miR-593-3p, hsa-miR-9500, hsa-miR-548ax, hsa-miR-5047, hsa-miR-654-5p, hsa-miR-6876-3p, hsa-miR-6822-5p, hsa-miR-495-5p, hsa-miR-3620-5p, hsa-miR-615-3p, hsa-miR-199a-3p, hsa-miR-30e-3p,
hsa-miR-548ao-5p, hsa-miR-541-3p, hsa-miR-10b-3p, hsa-miR-199b-3p, hsa-miR-1301-3p, hsa-miR-31-5p, hsa-miR-6818-3p, hsa-miR-6766-5p, hsa-miR-210-3p, hsa-miR-5001-5p, hsa-miR-626, hsa-miR-7156-3p, hsa-miR-21-5p, hsa-miR-762, hsa-miR-6750-5p, hsa-miR-936, hsa-miR-6895-3p, hsa-miR-6845-3p, hsa-miR-30a-3p, hsa-miR-4498

microRNA set: regulation of T cell anergy (GO:0002667)
